# SNU475

Organism: Homo sapiens
Source: Harmonizome dataset DepMap CRISPR Gene Dependency
Set type: cell line
Association: gene-cell line associations by sensitivity of cell line to gene knockdown
Measurement: relative cell proliferation

Genes (716):
ESX1, MADD, LMNB2, CREB3L1, AUTS2, TWIST2, AXIN2, RSBN1L, TMEM115, EME1, SCAMP4, HARBI1, PHF21A, NIPAL1, ADPGK, ASB4, APCDD1, CNMD, SYCE2, DDB2, KICS2, CRY2, XPA, HYAL2, DNAAF19,
S1PR5, ABCB8, ZNF408, LARGE2, GSTP1, SS18, ATF7IP, LHFPL4, MDK, ACP2, NPM2, SNAI1, GUSB, CHRM4, SSH3, KREMEN2, CHRFAM7A, TMEM248, GPR149, ZNF503, TRAM2, LGALS3, COX6A2, H3C2, VASH1,
KATNIP, TIMP1, OR8J3, SLC35B4, F2, MLXIPL, GID4, NUDT8, FBXL12, AUNIP, POLD4, CNDP1, TXK, SCGB3A1, ACTL10, STYXL2, PDGFRB, TYW1, XPO7, CTXN3, SUCO, YPEL4, HOXB3, RHEBL1, ZP3,
PRRT1, FUT6, MTMR11, CATSPERD, DAG1, TBX10, PTX3, ASPH, CLEC11A, KRT77, STOML2, KCNJ13, KCNJ3, VWCE, RUFY3, SLC9C1, CYP2D6, KCNH3, FLNC, ERI1, DAND5, KCTD7, TIPE1, PRKAB2, AREG,
FBXL15, PODNL1, USP33, COL6A3, MATK, RAB33B, OR5H14, STX8, IQCF5, EPCIP, SP100, MRGPRX4, PTRH2, CUL4B, ALX4, OSR1, SIKE1, TLNRD1, SLC16A8, MREG, HSPA4L, UBAP2, SLC45A4, ZDHHC12, ZMYND10,
ABLIM1, HOXA4, PHGR1, SHCBP1, IQCC, GSX2, TPST1, CLDN3, UQCC6, WBP2NL, SLC67A1, KCNAB1, HSD11B1L, SYAP1, TSPAN1, HBD, GNAI3, TXLNB, PLEKHA5, NAA80, UNC45B, BCL3, TNRC18, CNOT10, PDGFRA,
MTFR1L, OAZ1, MS4A15, TTC39C, CREB3L2, AKR7A2, ZNF12, VKORC1L1, TRAM1, ZNF565, PSMA8, DVL2, SMAD7, PLA1A, NADK, ITGB3, H1-10, XPO4, FAM86B2, TP53I13, IFRD2, SFTPA2, PARP4, SERINC5, CDC42EP5,
SLC13A3, GNB1, PTGS1, ASF1A, PACSIN3, CLPTM1L, PEX11B, C3orf80, DNAJC4, RTN1, IWS1, MSC, MARK1, IFIH1, BEND6, SELENOH, SMIM18, PLIN5, LRRC59, KIAA0825, BTBD2, SPACA9, WDR6, CLDN20, EBI3,
OR8I2, DDX50, RUFY2, RSRP1, CHAD, ETFBKMT, PATL2, SCAI, ZEB1, KLK2, PCDHGC5, CARMIL1, LACRT, CCDC17, YWHAB, LBR, CNTF, SNAI2, RAG1, PRDX5, MUS81, CNOT12, PCSK1, NONO, CTNND1,
SLC12A4, GPBP1, TMPO, CLEC3B, CNGB1, C21orf140, RIMS1, THEM6, SAMD14, ATG13, EDA, ZSCAN10, GUCA1B, CD300LG, CMKLR2, LASP1, PSPC1, APCDD1L, PCGF2, FBXO22, ORMDL1, HCRT, ZYG11A, BHLHE40, RGS4,
TGOLN2, TEX19, OTUD1, A4GNT, GNAI2, RNF170, HAGH, TAPT1, QRICH1, EPHX4, RAB6B, ZNF584, TIGD2, ING2, NUSAP1, ARL8A, TTC22, ITGA2B, SP5, OTOA, CDKN2AIP, DGKZ, ZNF768, KRT81, ZNF92,
CYB5R3, EPHA5, ATAD3C, ZSWIM1, ZNF554, CREG2, ACTR5, NBL1, SLC31A2, FNDC8, MAGEF1, SPATS1, ARHGAP1, ATP5IF1, C16orf89, PIGG, TNNC1, LY86, IL32, PMP22, ZCCHC24, DAGLB, MRM1, APOL5, NMRAL1,
MAST1, EGFL6, TPCN1, PRR4, ADPRS, DUSP1, CCDC74B, MAPK8IP1, TBC1D4, AGRP, BCDIN3D, IFT20, TMCO6, NAGLU, SURF4, TCL1A, B4GALNT1, LIMCH1, AQP11, SLC39A5, CCDC185, GTF3C6, KCNK15, OR9G1, RPRM,
VCPKMT, GTSF1, SPECC1, GPATCH3, PLN, TMEM54, SRSF9, URGCP, C3orf52, PAQR4, SYT16, VAT1L, EIF4ENIF1, CFDP1, RIDA, PEX16, SPNS2, GPR143, TMEM14C, RPTN, MDC1, OR8D4, CCR1, APC, SLC43A1,
SMARCD2, PLAC9, HOXC12, ANKRD13B, POMT2, SUGCT, WBP4, MYCBPAP, GDPD2, LRRC43, PADI3, TNNT1, SMIM24, ACSF2, IER5L, WRAP53, CEBPD, SNX18, ANKRD54, TBC1D2B, OR5B12, ZDHHC4, VASH2, SNX32, GCH1,
IFT70A, QKI, RBMS1, HACL1, MGRN1, MAFK, RAB39B, ISM2, SARAF, GLS2, DHRS4, CYP21A2, ZDHHC23, SH2D3A, PI16, TAC1, CES3, TSPAN6, PDE1B, C2orf72, TCF12, ALKBH3, TRIM42, PLEKHF2, PPP1R36,
IER3IP1, PPT2, MSANTD3, NME1, MTMR3, SPATA31E1, ZNF646, SCAF8, SPEF2, POPDC2, ASAP2, ARHGAP12, KIF2C, SPAG9, SRL, HSD11B2, GTPBP2, TST, RFX8, CBFB, NFE2L2, CYP11B2, TSLP, POLR3D, XYLT2,
RWDD3, ABHD11, FAM124B, NFKBIL1, RBM27, LONP2, HAGHL, CCM2L, CEP43, RSPRY1, ANKDD1A, SPHK1, ACOXL, PRSS35, FAM222B, PLEKHJ1, OR51E1, GABBR2, ADIRF, SPMIP4, XKR8, DHRS7B, SOS1, PHF19, ZNF622,
ART1, CIBAR2, PPT1, SPECC1L, CHURC1, SCG5, CDH24, HECTD1, COPRS, ZNF138, FBXW7, VPS36, TAC4, KLHDC4, CD47, LIMS2, NBN, EXT2, HOXC8, ABL2, AMER1, RAB8B, RBBP7, RAP1GAP, RSAD1,
SEMG2, CYB561, ARID1A, LRP4, MIB1, TIGIT, APOBEC3C, TAPBP, MFAP4, PHC2, PTCHD4, HLA-DQB1, ZSCAN23, ITGA1, PPIB, UBXN1, CDCA3, OR6C3, UBE2A, COL20A1, SERTAD4, MOG, SRRM2, GCSAM, LCN2,
C11orf87, CENPX, ZXDC, TOMM70, KPNA2, PIGM, DEFB136, CABP5, TMEM151B, ZMYM4, CCL5, ICAM1, KIAA1549L, TMEM216, EIF5AL1, SLC35B2, RAB21, ZNF680, SEC62, IGFBP5, POU3F4, TBX18, ALKBH7, ARFGAP2, GSC,
LOXL2, NOTUM, TSPAN32, LIMK1, EXT1, FZR1, ZNF836, CEMIP, RNF111, PROM2, MB, IBTK, NAF1, FAHD2A, PARD3B, KPNA4, LYPD6, MIPEP, SLCO1B3, TET2, NHLH1, GOLGA4, ABCB10, ORAI3, LAMTOR5,
CCDC177, FCRL2, OGA, VSTM2A, COX7A1, CSKMT, PRKCH, HAP1, OR6S1, DBI, SBK1, FGF19, FGFR1, GLRX3, EEF2K, ING4, FSIP1, TMEM59, NUTM2G, SZRD1, ACER3, NAV3, UCHL5, CCL3, MOSPD3,
KCNMA1, XIRP1, CNIH3, MPLKIP, BCAN, FKBP1A, POLE3, SELENOO, PAIP2B, BICC1, BBS2, SUFU, DTX2, ZNF771, SNX33, BAZ1B, UQCR11, BAD, MS4A8, DBF4B, CTLA4, ATXN2L, IGLON5, PIGW, BLTP2,
PLEKHG1, ADCY6, CA7, TMEM205, PSAP, NUP188, CLIP2, HCFC1R1, RRAD, ZFP36L2, ERCC8, OR5AK2, HILPDA, LIN7C, THAP9, PPIF, SETD5, HACD2, IL27, INO80E, COX8A, KCNH4, CISD1, TLCD3B, HMGA2,
ERO1B, BSPRY, FANCM, GAS1, MAGEA6, PDS5A, HNRNPUL2, NUTM2A, ZFP36L1, TPRG1L, FGF4, SHC3, TARBP2, PCCB, C2orf68, ATP6V1E2, PPP2R2A, POF1B, TMEM106A, OIT3, RAD54L, CISD3, TLCD1, IZUMO4, GPR174,
PROC, KCNE3, DSCC1, SELENOI, LBX1, FRG2B, COX4I2, LILRB3, KHDC1L, TERF2IP, RXRA, CFAP97D1, NEGR1, DNASE2, SNX3, NT5C, STAG2, ARL6IP6, SPTBN1, SLC24A4, OR2L2, ARL6IP1, WDR38, RREB1, SLC52A3,
RBM15, RTL8C, THUMPD1, TRHDE, C17orf58, DCAF10, PDCL, CHST4, FAF1, PHYKPL, FKBP2, ENDOV, VAX2, PGBDF, TMBIM6, GPC1, C17orf75, ANAPC13, POGZ, UNKL, HDAC10, SYCP2L, FAM117A, LHX5, LMTK2,
PLPPR3, DDI2, SGCG, EPHB1, AP1G1, EIF3L, MCAT, ARPC5, PNOC, ALKBH5, N4BP2, IPO4, SLC25A37, TMEM134, MAPK1, KCNK7

Link: https://depmap.org/portal/cell_line/ACH-000422
